optic neuritis
Rattus norvegicus, Alliance of Genome Resources disease annotations

An optic nerve disease that results in inflammation located in optic nerve which may cause a complete or partial loss of vision.

Identifier: DOID:1210
Synonyms: anterior optic neuritis; neuropapillitis; posterior optic neuritis
Parent terms: is a optic nerve disease
Child terms with annotated genes: autoimmune optic neuritis (1); retinal edema (14); neuromyelitis optica (18)
Evidence codes: IDA direct assay; IEA electronic annotation

Associated genes (13):
- Aqp4 (aquaporin 4): implicated via orthology, IEA based on AQP4 (Hsa)
- Cat (catalase): implicated via orthology, IEA based on CAT (Hsa)
- Ccr5 (C-C motif chemokine receptor 5): marker via orthology, IEA based on CCR5 (Hsa)
- Gstm1 (glutathione S-transferase mu 1): implicated via orthology, IEA based on GSTM1 (Hsa)
- Gstm2 (glutathione S-transferase mu 2): implicated via orthology, IEA based on GSTM1 (Hsa)
- Gstt1 (glutathione S-transferase theta 1): implicated via orthology, IEA based on GSTT1 (Hsa)
- Mog (myelin oligodendrocyte glycoprotein): implicated, IDA PMID:23860028 | implicated via orthology, IEA based on MOG (Hsa)
- Nefh (neurofilament heavy chain): marker via orthology, IEA based on NEFH (Hsa)
- RT1-B (RT1 class II, locus B): implicated via orthology, IEA based on HLA-DQB1 (Hsa)
- RT1-Bb (RT1 class II, locus Bb): implicated via orthology, IEA based on HLA-DQB1 (Hsa)
- RT1-Db1 (RT1 class II, locus Db1): implicated via orthology, IEA based on HLA-DRB1 (Hsa)
- RT1-Db2 (RT1 class II, locus Db2): implicated via orthology, IEA based on HLA-DRB1 (Hsa)
- Sod2 (superoxide dismutase 2): implicated via orthology, IEA based on SOD2 (Hsa)

Further genes annotated to more specific terms (24):
Apoh Ccl12 Ccl2 Cd59b Chi3l1 Chi3l3 Chia Chial1 Chit1 Clu Epo Fgf2 Flt1 Hif1a Il21 Il6 Kdr Mir210 Mmp9 Nefl Nos3 S100b Serpinf1 Vegfa
